microRNA set: regulation of NLRP3 inflammasome complex assembly (GO:1900225)
Species: Homo sapiens
Database: miEAA, GO Annotations indirect mature

microRNAs (46):
- hsa-miR-124-3p
- hsa-miR-1252-3p
- hsa-miR-15b-5p
- hsa-miR-202-5p
- hsa-miR-298
- hsa-miR-3127-3p
- hsa-miR-34b-3p
- hsa-miR-3606-3p
- hsa-miR-3614-5p
- hsa-miR-3646
- hsa-miR-3664-3p
- hsa-miR-375-3p
- hsa-miR-3929
- hsa-miR-4282
- hsa-miR-4433a-3p
- hsa-miR-4478
- hsa-miR-4649-3p
- hsa-miR-4652-3p
- hsa-miR-4695-5p
- hsa-miR-4698
- hsa-miR-4722-5p
- hsa-miR-4743-3p
- hsa-miR-4762-5p
- hsa-miR-4768-3p
- hsa-miR-4769-3p
- hsa-miR-485-5p
- hsa-miR-495-5p
- hsa-miR-510-5p
- hsa-miR-513a-3p
- hsa-miR-513c-3p
- hsa-miR-5196-3p
- hsa-miR-5586-5p
- hsa-miR-574-5p
- hsa-miR-6500-3p
- hsa-miR-665
- hsa-miR-6756-3p
- hsa-miR-6808-5p
- hsa-miR-6832-3p
- hsa-miR-6867-5p
- hsa-miR-6884-5p
- hsa-miR-6893-5p
- hsa-miR-7158-5p
- hsa-miR-7160-5p
- hsa-miR-8063
- hsa-miR-877-5p
- hsa-miR-940
